glucosidase activity
Candida albicans SC5314, Gene Ontology annotations

Catalysis of the hydrolysis of glucosyl compounds, substances containing a group derived from a cyclic form of glucose or a glucose derivative.

Identifier: GO:0015926
Parent terms: is a hydrolase activity, hydrolyzing O-glycosyl compounds
Child terms with annotated genes: beta-glucosidase activity (15); alpha-glucosidase activity (6)
Aspect: molecular function
Evidence codes: IBA biological aspect of ancestor

Genes annotated directly: enables, IBA (4):
KRE6 KRE62 SKN1 SKN2

Further genes annotated to more specific terms (21):
CAALFM_C504940WA, CAALFM_C401220CA, XOG1, ACF2, ROT2, GDB1, CAALFM_C303410CA, CAALFM_C114060WA, MP65, ENG1, CAALFM_C505360CA, SUN41, MAL2, SPR1, BGL2, EXG2, CWH41, BGL22, SCW4, CAALFM_C301820WA, SCW11
